# negative regulation of microtubule polymerization

Organism: Gallus gallus
Source: Gene Ontology annotations
Aspect: biological process
Evidence codes: IBA biological aspect of ancestor; IEA electronic annotation; IMP mutant phenotype; ISS sequence or structural similarity

Any process that stops, prevents, or reduces the frequency, rate or extent of microtubule polymerization.

Genes annotated directly (6):
- CDH5 (cadherin 5): involved in, IEA
- INPP5J (inositol polyphosphate-5-phosphatase J): involved in, IBA
- MAPRE1 (microtubule associated protein RP/EB family member 1): involved in, ISS; IEA
- STMN2 (stathmin 2): involved in, ISS; IEA
- TBCD (tubulin folding cofactor D): involved in, IEA; ISS
- TUBB2B (tubulin beta 2B class IIb): involved in, IMP PMID:10211825

Identifier: GO:0031115
Synonyms: down regulation of microtubule polymerization; down-regulation of microtubule polymerization; downregulation of microtubule polymerization
Parent terms: is a negative regulation of microtubule polymerization or depolymerization; is a regulation of microtubule polymerization; is a negative regulation of protein polymerization; is a negative regulation of supramolecular fiber organization
Regulates: negatively regulates microtubule polymerization
